Organism: Mus musculus
Source: miEAA, GO Annotations indirect mature

microRNAs (26):
mmu-miR-3470b mmu-miR-3473d mmu-miR-200a-3p mmu-miR-7b-5p mmu-miR-5125 mmu-miR-9-5p mmu-miR-26a-5p mmu-miR-290a-5p mmu-let-7b-5p mmu-miR-3087-3p mmu-miR-340-5p mmu-miR-713 mmu-miR-181a-5p mmu-miR-3110-5p mmu-miR-876-5p mmu-miR-3085-3p mmu-miR-15a-5p mmu-miR-129-5p mmu-miR-3064-5p mmu-miR-1896 mmu-miR-129-1-3p mmu-miR-34b-5p mmu-miR-674-5p mmu-miR-129-2-3p mmu-miR-292a-5p
mmu-miR-141-3p

microRNA set: transporter activity (GO:0005215)
